MLH3 (Homo sapiens): relations recorded in curated interaction databases

MLH3 interacts with AKT1 (IntAct/BioGRID) [PMID 24412244]; ALDOB (IntAct/BioGRID) [PMID 24412244]; ANP32B (IntAct/BioGRID) [PMID 24412244]; AOPEP (IntAct/BioGRID) [PMID 24412244]; AR (BioGRID) [PMID 19762545]; BAAT (IntAct/BioGRID) [PMID 24412244]; BPNT2 (IntAct/BioGRID) [PMID 30021884]; CCDC180 (IntAct/BioGRID) [PMID 24412244]; CDC14B (IntAct/BioGRID) [PMID 24412244]; CDK8 (IntAct/BioGRID) [PMID 24412244]; CTSV (IntAct/BioGRID) [PMID 24412244]; CUL3 (BioGRID) [PMID 35563538]; CYLC2 (IntAct/BioGRID) [PMID 24412244]; DMWD (IntAct) [PMID 32814053]; DVL1 (IntAct/BioGRID) [PMID 24412244]; EXO1 (BioGRID) [PMID 32814904]; FAN1 (BioGRID) [PMID 20603073]; FANCC (IntAct/BioGRID) [PMID 24412244]; FBP1 (IntAct/BioGRID) [PMID 24412244]; FBP2 (IntAct/BioGRID) [PMID 24412244]; FRAT2 (IntAct/BioGRID) [PMID 24412244]; GALNT12 (IntAct/BioGRID) [PMID 24412244]; HEMGN (IntAct/BioGRID) [PMID 24412244]; HRAS (IntAct/BioGRID) [PMID 24412244]; HSD17B3 (IntAct/BioGRID) [PMID 24412244].
MLH3 interacts with IGFBP3 (IntAct/BioGRID) [PMID 24412244]; LEF1 (IntAct/BioGRID) [PMID 24412244]; MAP2K1 (IntAct/BioGRID) [PMID 24412244]; MLH1 (BIND/IntAct/BioGRID/HPRD) [PMID 10615123, 11292842, 24443562, 27229929, 32814343, 33961781]; MSANTD3 (IntAct/BioGRID) [PMID 24412244]; MSH4 (BioGRID/HPRD) [PMID 12095912, 32814904]; MSH5 (BioGRID) [PMID 32814904]; MYC (IntAct/BioGRID) [PMID 21150319]; NANS (IntAct/BioGRID) [PMID 24412244]; PCNA (BioGRID) [PMID 32814904]; PMS2 (IntAct) [PMID 11292842]; PPP2CB (IntAct/BioGRID) [PMID 24412244]; PPP3R2 (IntAct/BioGRID) [PMID 24412244]; RASA1 (IntAct/BioGRID) [PMID 24412244]; SEC61B (IntAct/BioGRID) [PMID 24412244]; SFRP2 (IntAct/BioGRID) [PMID 24412244]; SHMT2 (BioGRID) [PMID 22658674]; SLX4 (BioGRID) [PMID 37071664]; SMAD1 (IntAct/BioGRID) [PMID 24412244]; SPRED1 (IntAct) [PMID 32814053]; STX17 (IntAct/BioGRID) [PMID 24412244]; TBC1D2 (IntAct/BioGRID) [PMID 24412244]; TDRD7 (IntAct/BioGRID) [PMID 24412244]; TGFB1 (IntAct/BioGRID) [PMID 24412244]; TMEFF1 (IntAct/BioGRID) [PMID 24412244].
MLH3 interacts with TMOD1 (IntAct/BioGRID) [PMID 24412244]; TRIM55 (IntAct/BioGRID) [PMID 31391242]; TRIM63 (IntAct/BioGRID) [PMID 31391242]; TRIM66 (BioGRID) [PMID 31753913]; TSTD2 (IntAct/BioGRID) [PMID 24412244]; XPA (IntAct/BioGRID) [PMID 24412244]; ZDHHC17 (IntAct/BioGRID) [PMID 24705354]; ZNF510 (IntAct/BioGRID) [PMID 24412244].